RBPJL (Homo sapiens): relations recorded in curated interaction databases

RBPJL interacts with APP (BioGRID) [PMID 21832049]; BORA (BioGRID) [PMID 33961781]; CELSR2 (BioGRID) [PMID 33961781]; DNAJB5 (BioGRID) [PMID 33961781]; FAT3 (BioGRID) [PMID 33961781]; HSPA8 (BioGRID) [PMID 33961781]; MEOX2 (BioGRID) [PMID 32296183]; PCDH7 (BioGRID) [PMID 33961781]; PTF1A (BioGRID) [PMID 18834332].